# actin cytoskeleton

Organism: Arabidopsis thaliana
Source: Gene Ontology annotations
Aspect: cellular component
Evidence codes: IBA biological aspect of ancestor; IDA direct assay; IEA electronic annotation

The part of the cytoskeleton (the internal framework of a cell) composed of actin and associated proteins. Includes actin cytoskeleton-associated complexes.

Genes annotated directly (10):
- TCH2 (EF hand calcium-binding protein family): colocalizes with, IDA PMID:17010111
- WLIM1 (GATA type zinc finger transcription factor family protein): colocalizes with, IDA PMID:20817848
- VLN1 (villin-like 1): is active in, IBA | located in, IDA PMID:10631247
- ERD10 (Dehydrin family protein): colocalizes with, IDA PMID:17010111
- WLIM2a (GATA type zinc finger transcription factor family protein): colocalizes with, IDA PMID:20817848
- PLIM2c (GATA type zinc finger transcription factor family protein): colocalizes with, IDA PMID:20817848
- PLIM2b (GATA type zinc finger transcription factor family protein): colocalizes with, IDA PMID:20817848
- WLIM2b (GATA type zinc finger transcription factor family protein): colocalizes with, IDA PMID:20817848
- PLIM2a (GATA type zinc finger transcription factor family protein): colocalizes with, IDA PMID:20817848
- AT2G24140 (myosin-J heavy chain-like protein (Protein of unknown function, DUF593)): located in, IDA PMID:34645991

Genes annotated directly: is active in, IBA | located in, IEA (12):
ADF1, ADF10, ADF11, ADF2, ADF3, ADF4, ADF5, ADF6, ADF7, ADF8, ADF9, AT3G45990

Genes annotated directly: is active in, IBA (31):
XID, XIA, ARP8, ARP7, VIIIB, VLN2, ACT3, XIG, XI-I, XIC, ACT9, XIB, ATM2, XIE, XIF, ACT11, VLN3, MYA1, ACT4, VIIIA, XIK, ACT1, ACT12, XIH, XIJ,
VLN4, VLN5, ATM1, MYA2, ACT7, AT2G42100

Genes annotated directly: located in, IEA (7):
- ARPC4 (binding protein)
- DIS2 (Arp2/3 complex, 34 kD subunit p34-Arc)
- AT5G65274 (ARP2/3 complex 16 kDa subunit (p16-Arc))
- ARPC1A (actin-related protein C1A)
- arpc2b (actin-related protein C2B)
- ARPC1B (actin-related protein C1B)
- CRK

Further genes annotated to more specific terms (21):
- ARP2 (actin related protein 2)
- ARPC3 (actin-related protein C3)
- AT1G42680 (P-loop containing nucleoside triphosphate hydrolases superfamily protein)
- AT1G64500 (Glutaredoxin family protein)
- AT2G01330 (nucleotide binding protein)
- AT2G04750 (Actin binding Calponin homology (CH) domain-containing protein)
- AT3G18060 (transducin family protein / WD-40 repeat family protein)
- AT5G11710 (ENTH/VHS family protein)
- AT5G48460 (Actin binding Calponin homology (CH) domain-containing protein)
- AT5G53310 (myosin heavy chain-like protein)
- AT5G55400 (Actin binding Calponin homology (CH) domain-containing protein)
- CPA (Subunits of heterodimeric actin filament capping protein Capz superfamily)
- CPB (Subunits of heterodimeric actin filament capping protein Capz superfamily)
- DIS1 (Actin-like ATPase superfamily protein)
- EMB1674 (EMBRYO DEFECTIVE protein)
- FIM1 (fimbrin 1)
- FIM5 (fimbrin-like protein 2)
- NET1A (Kinase interacting (KIP1-like) family protein)
- NET3A (Kinase interacting (KIP1-like) family protein)
- NET4A (Kinase interacting (KIP1-like) family protein)
- SYP73 (syntaxin of plants 73)

Identifier: GO:0015629
Parent terms: is a cytoskeleton
Child terms with annotated genes: actin filament (16); Arp2/3 protein complex (10); F-actin capping protein complex (2); myosin complex (19); cortical actin cytoskeleton (3); actin filament bundle (5)
